telencephalon cell migration (GO:0022029)
Danio rerio, FishEnrichr library GO Biological Process GeneRIF Predicted zscore

Set type: genes predicted for the term from their co-expression with genes already linked to it

Genes (66):
- ackr3b (atypical chemokine receptor 3b)
- acvrl1 (activin A receptor like type 1)
- adgrg6 (adhesion G protein-coupled receptor G6)
- and1 (actinodin1)
- and2 (actinodin2)
- arhgap1 (Rho GTPase activating protein 1)
- atp1a1a.2 (ATPase Na+/K+ transporting subunit alpha 1a, tandem duplicate 2)
- cacna1aa (calcium voltage-gated channel subunit alpha1 Aa)
- cdh6 (cadherin 6)
- chrm2a (cholinergic receptor, muscarinic 2a)
- clcn2c (chloride voltage-gated channel 2c)
- cldnb (claudin b)
- cnbpb (CCHC-type zinc finger, nucleic acid binding protein b)
- dusp6 (dual specificity phosphatase 6)
- ebf3a (EBF transcription factor 3a)
- epas1b (endothelial PAS domain protein 1b)
- esr1 (estrogen receptor 1)
- fbln1 (fibulin 1)
- fgf10a (fibroblast growth factor 10a)
- fgf10b (fibroblast growth factor 10b)
- fgfr2 (fibroblast growth factor receptor 2)
- fgfrl1b (fibroblast growth factor receptor like 1b)
- foxi3a (forkhead box I3a)
- foxq1a (forkhead box Q1a)
- foxq1b (forkhead box Q1b)
- fscn2b (fascin actin-bundling protein 2, retinal b)
- fzd3a (frizzled class receptor 3a)
- gata2a (GATA binding protein 2a)
- gbx2 (gastrulation brain homeobox 2)
- gcm2 (GCM transcription factor 2)
- gfi1aa (growth factor independent 1A transcription repressor a)
- grhl1 (grainyhead like transcription factor 1)
- hes1 (hes family bHLH transcription factor 1)
- hmcn2 (hemicentin 2)
- il6st (interleukin 6 cytokine family signal transduce)
- inppl1a (inositol polyphosphate phosphatase like 1a)
- isl1a (ISL LIM homeobox 1a)
- itga8 (integrin subunit alpha 8)
- klf6a (KLF transcription factor 6a)
- kremen1 (kringle containing transmembrane protein 1)
- ldb2a (LIM domain binding 2a)
- macf1a (microtubule actin crosslinking factor 1a)
- maptb (microtubule-associated protein tau b)
- meis3 (myeloid ecotropic viral integration site 3)
- mmp11a (matrix metallopeptidase 11a)
- ncor2 (nuclear receptor corepressor 2)
- ndel1a (nudE neurodevelopment protein 1-like 1a)
- nkd1 (NKD inhibitor of WNT signaling pathway 1)
- pax1b (paired box 1b)
- pax2a (paired box 2a)
- pax9 (paired box 9)
- pcsk5a (proprotein convertase subtilisin/kexin type 5a)
- phox2bb (paired like homeobox 2Bb)
- prdm5 (PR domain containing 5)
- rbm24a (RNA binding motif protein 24a)
- s100s (S100 calcium binding protein S)
- satb2 (SATB homeobox 2)
- shox2 (shox homeobox 2)
- six3b (SIX homeobox 3b)
- slc12a10.2 (solute carrier family 12 member 10, tandem duplicate 2)
- slc17a8 (solute carrier family 17 member 8)
- slc9a3.2 (solute carrier family 9 member A3, tandem duplicate 2)
- sox5 (SRY-box transcription factor 5)
- tfap2a (transcription factor AP-2 alpha)
- vap (vascular associated protein)
- wnt9b (wingless-type MMTV integration site family, member 9B)
